# nurse cell spectrosome

Organism: Drosophila melanogaster
Source: FlyBase phenotype annotations (phenotypic class, or the anatomical structure affected)

Spherical fusome found in the cyst cells that will develop as nurse cells.

Genes whose perturbation gives this phenotype (5):
- CSN5 (COP9 signalosome subunit 5): CSN5<N> (germline clone) PMID:12737805; CSN5<L4032> (germline clone) PMID:12737805
- aurB (aurora B): aurB<35.33> (germline clone) PMID:23948252; aurB<2A43> (germline clone) PMID:23948252
- Nup98-96 (Nucleoporin 98-96kD): Nup98-96<2288> PMID:21949861
- bru1 (bruno 1): bru1<WH> PMID:11309853; bru1<QB> PMID:11309853
- Pcyt1 (Phosphocholine cytidylyltransferase 1): Pcyt1<99> PMID:14597574

Identifier: FBbt:00004883
Parent terms: is a spectrosome; is a female-specific anatomical entity; part of nurse cell
